Organism: Homo sapiens
Source: miEAA, miRBase Seed family mature

microRNAs (3):
- hsa-miR-550a-3-5p
- hsa-miR-1271-3p
- hsa-miR-550a-5p

microRNA set: GUGCCUG
